Therapeutic Target Database, discontinued target

Drugs by highest clinical status
Discontinued in Preregistration: Isbogrel (modulator)
Discontinued in Phase 2: Nafagrel (modulator)


Target: Isomerase unspecific (IsoM)
